Organism: Bos taurus
Source: Gene Ontology annotations
Aspect: biological process
Evidence codes: IEA electronic annotation; ISS sequence or structural similarity

Genes annotated directly (1):
- SARS1 (seryl-tRNA synthetase 1): involved in, ISS; IEA

GO term: negative regulation of vascular endothelial growth factor production
Any process that stops, prevents or reduces the frequency, rate or extent of vascular endothelial growth factor production.
Identifier: GO:1904046
Synonyms: down regulation of vascular endothelial growth factor production; down regulation of VEGF production; down-regulation of vascular endothelial growth factor production; down-regulation of VEGF production; downregulation of vascular endothelial growth factor production; downregulation of VEGF production
Parent terms: is a negative regulation of cytokine production; is a regulation of vascular endothelial growth factor production
Regulates: negatively regulates vascular endothelial growth factor production
